Relations of Homo sapiens RN7SL5P in curated interaction databases, through Pathway Commons

RN7SL5P interacts with TRIM25 (BioGRID) [PMID 29117863].